Leber congenital amaurosis 4
Mus musculus, Rat Genome Database disease ontology annotations

A Leber congenital amaurosis that is characterized by a relatively severe phenotype, with maculopathy and marked bone-spicule pigmentary retinopathy in most and keratoconus and cataract in a large subset and that has material basis in mutation in the AIPL1 gene on chromosome 17p13.

Identifier: DOID:0110332
Synonyms: amaurosis congenita of Leber, 4; LCA4; Leber congenital amaurosis, type 4
Parent terms: is a autosomal recessive disease; is a Leber congenital amaurosis
Evidence codes: IAGP association of genotype and phenotype; ISO sequence orthology

Genes annotated directly (1):
- Aipl1 (aryl hydrocarbon receptor-interacting protein-like 1): IAGP from MouseDO; ISO from CTD; ISO from OMIM; 1 more
